# decreased cell population proliferation in eye

Organism: Xenopus laevis
Source: Xenbase phenotype annotations

A decreased occurrence of cell population proliferation in eye.

Genes whose perturbation gives this phenotype (2):
- gdf6.L (growth differentiation factor 6 L homeolog): morpholino injection PMID:17010201
- gdf6.S (growth differentiation factor 6 S homeolog): morpholino injection PMID:17010201

Identifier: XPO:0138321
